Organism: Xenopus laevis
Source: Gene Ontology annotations
Aspect: biological process
Evidence codes: IDA direct assay

Genes annotated directly (1):
- fgf2.L (fibroblast growth factor 2 L homeolog): acts upstream of or within, IDA PMID:8582276

Further genes annotated to more specific terms (1):
mak.L

GO term: neural plate anterior/posterior regionalization
The process that regulates the coordinated growth and differentiation that establishes the non-random anterior-posterior spatial arrangement of the neural plate.
Identifier: GO:0021999
Parent terms: is a anterior/posterior pattern specification; is a neural plate regionalization
Child terms with annotated genes: midbrain-hindbrain boundary initiation (1)
